GO term: septum secundum development
Species: Homo sapiens
Database: Gene Ontology annotations
Description: The progression of the septum secundum over time, from its initial formation to the mature structure.
Identifier: GO:0003285
Parent terms: is a atrial septum development
Child terms with annotated genes: atrial septum secundum morphogenesis (1)
Aspect: biological process
Evidence codes: IMP mutant phenotype

Genes annotated directly (1):
- NKX2-5 (NK2 homeobox 5): involved in, IMP PMID:10587520

Further genes annotated to more specific terms (1):
GATA4
